LINC01760
Homo sapiens, Enrichr library lncHUB lncRNA Co-Expression

Set type: genes whose expression correlates most with the named gene across public RNA-seq samples
Resource: https://amp.pharm.mssm.edu/lnchub/

Genes (100):
- TSTD2 (thiosulfate sulfurtransferase like domain containing 2)
- FAM163B (family with sequence similarity 163 member B)
- GPR22 (G protein-coupled receptor 22)
- HMGB4 (high mobility group box 4)
- IRGC (immunity related GTPase cinema)
- SYT2 (synaptotagmin 2)
- TAGLN3 (transgelin 3)
- ZNRF4 (zinc and ring finger 4)
- DKK3 (dickkopf Wnt signaling pathway inhibitor 3)
- CHGA (chromogranin A)
- BEGAIN (brain enriched guanylate kinase associated)
- DBH (dopamine beta-hydroxylase)
- PRM1 (protamine 1)
- POM121L12 (POM121 transmembrane nucleoporin like 12)
- JAKMIP1 (janus kinase and microtubule interacting protein 1)
- EPHA8 (EPH receptor A8)
- RGS5 (regulator of G protein signaling 5)
- MAGEE2 (MAGE family member E2)
- CHRNA3 (cholinergic receptor nicotinic alpha 3 subunit)
- RET (ret proto-oncogene)
- THSD7B (thrombospondin type 1 domain containing 7B)
- PLCXD3 (phosphatidylinositol specific phospholipase C X domain containing 3)
- TCEAL7 (transcription elongation factor A like 7)
- PDHA2 (pyruvate dehydrogenase E1 subunit alpha 2)
- FAM163A (family with sequence similarity 163 member A)
- SLC6A2 (solute carrier family 6 member 2)
- H1-7 (H1.7 linker histone)
- GK2 (glycerol kinase 2)
- DDC (dopa decarboxylase)
- KCNB2 (potassium voltage-gated channel subfamily B member 2)
- TCEAL6 (transcription elongation factor A like 6)
- RAB3C (RAB3C, member RAS oncogene family)
- CYB561 (cytochrome b561)
- CHGB (chromogranin B)
- MRAP2 (melanocortin 2 receptor accessory protein 2)
- CELF4 (CUGBP Elav-like family member 4)
- MAB21L1 (mab-21 like 1)
- HCN1 (hyperpolarization activated cyclic nucleotide gated potassium channel 1)
- CPLX2 (complexin 2)
- BEX1 (brain expressed X-linked 1)
- CCDC70 (coiled-coil domain containing 70)
- TEX38 (testis expressed 38)
- UBQLN3 (ubiquilin 3)
- OPRM1 (opioid receptor mu 1)
- HAND1 (heart and neural crest derivatives expressed 1)
- KIF26A (kinesin family member 26A)
- STMN2 (stathmin 2)
- SHC1 (SHC adaptor protein 1)
- SPOCK3 (SPARC (osteonectin), cwcv and kazal like domains proteoglycan 3)
- PPP3R2 (protein phosphatase 3 regulatory subunit B, beta)
- TEX44 (testis expressed 44)
- C16orf78 (chromosome 16 open reading frame 78)
- NSG2 (neuronal vesicle trafficking associated 2)
- CELF3 (CUGBP Elav-like family member 3)
- GPRASP1 (G protein-coupled receptor associated sorting protein 1)
- PRM2 (protamine 2)
- C10orf62 (chromosome 10 open reading frame 62)
- ELAVL4 (ELAV like RNA binding protein 4)
- SYP (synaptophysin)
- BSCL2 (BSCL2 lipid droplet biogenesis associated, seipin)
- DISP2 (dispatched RND transporter family member 2)
- SCP2D1 (SCP2 sterol binding domain containing 1)
- STRA6 (signaling receptor and transporter of retinol STRA6)
- TPBGL (trophoblast glycoprotein like)
- SHF (Src homology 2 domain containing F)
- SCG2 (secretogranin II)
- SCG5 (secretogranin V)
- MAB21L2 (mab-21 like 2)
- DRD2 (dopamine receptor D2)
- RXFP3 (relaxin family peptide receptor 3)
- CIMIP4 (ciliary microtubule inner protein 4)
- DRGX (dorsal root ganglia homeobox)
- SYT4 (synaptotagmin 4)
- PGK2 (phosphoglycerate kinase 2)
- ACTL7B (actin like 7B)
- TUB (TUB bipartite transcription factor)
- HNRNPUL2-BSCL2 (HNRNPUL2-BSCL2 readthrough (NMD candidate))
- UNC5A (unc-5 netrin receptor A)
- BOD1L2 (biorientation of chromosomes in cell division 1 like 2)
- DGKK (diacylglycerol kinase kappa)
- ACTL9 (actin like 9)
- NAP1L5 (nucleosome assembly protein 1 like 5)
- KIF2B (kinesin family member 2B)
- PHOX2A (paired like homeobox 2A)
- PHOX2B (paired like homeobox 2B)
- NTRK1 (neurotrophic receptor tyrosine kinase 1)
- ANKRD7 (ankyrin repeat domain 7)
- HAND2 (heart and neural crest derivatives expressed 2)
- CDK5R2 (cyclin dependent kinase 5 regulatory subunit 2)
- TMEM179 (transmembrane protein 179)
- ACTL7A (actin like 7A)
- NPBWR2 (neuropeptides B and W receptor 2)
- TH (tyrosine hydroxylase)
- CETN1 (centrin 1)
- L1CAM (L1 cell adhesion molecule)
- TMOD1 (tropomodulin 1)
- RIMBP2 (RIMS binding protein 2)
- CHRNB4 (cholinergic receptor nicotinic beta 4 subunit)
- ST8SIA3 (ST8 alpha-N-acetyl-neuraminide alpha-2,8-sialyltransferase 3)
- MARCHF11 (membrane associated ring-CH-type finger 11)
